# TG(24:0/24:1(15Z)/24:0)

Organism: Homo sapiens
Source: Harmonizome dataset HMDB Metabolites of Enzymes
Set type: metabolite
Association: protein-metabolite associations by manual literature curation
Measurement: association by literature curation

Genes (34):
- APOA1 (apolipoprotein A1)
- APOA4 (apolipoprotein A4)
- APOA5 (apolipoprotein A5)
- APOB (apolipoprotein B)
- APOC3 (apolipoprotein C3)
- APOE (apolipoprotein E)
- CD36 (CD36 molecule (CD36 blood group))
- CEL (carboxyl ester lipase)
- CES1 (carboxylesterase 1)
- CETP (cholesteryl ester transfer protein)
- CPT1A (carnitine palmitoyltransferase 1A)
- CPT1B (carnitine palmitoyltransferase 1B)
- CPT2 (carnitine palmitoyltransferase 2)
- DGAT1 (diacylglycerol O-acyltransferase 1)
- DGAT2 (diacylglycerol O-acyltransferase 2)
- LIPA (lipase A, lysosomal acid type)
- LIPC (lipase C, hepatic type)
- LIPE (lipase E, hormone sensitive type)
- LIPF (lipase F, gastric type)
- LIPG (lipase G, endothelial type)
- LPL (lipoprotein lipase)
- MGLL (monoglyceride lipase)
- MOGAT1 (monoacylglycerol O-acyltransferase 1)
- MOGAT2 (monoacylglycerol O-acyltransferase 2)
- MOGAT3 (monoacylglycerol O-acyltransferase 3)
- MTTP (microsomal triglyceride transfer protein)
- P4HB (prolyl 4-hydroxylase subunit beta)
- PLB1 (phospholipase B1)
- PNLIP (pancreatic lipase)
- PNLIPRP1 (pancreatic lipase related protein 1)
- PNLIPRP2 (pancreatic lipase related protein 2 (gene/pseudogene))
- PNPLA3 (patatin like domain 3, 1-acylglycerol-3-phosphate O-acyltransferase)
- PNPLA4 (patatin like domain 4, phospholipase and triacylglycerol lipase)
- SLC27A1 (solute carrier family 27 member 1)

Link: http://www.hmdb.ca/metabolites/HMDB47341
